microRNA: mmu-miR-1904
Species: Mus musculus
Database: DIANA-TarBase v9

Targets supported by HITS-CLIP (8):
Cct3 Dnmt1 Hsp90ab1 Map3k1 Ppp1r12a Taf5 Tmbim6 Wdr37
